# ZNF534 (zinc finger protein 534)

Organism: Homo sapiens
Source: ChEA3 tissue library, osteoblast
Content: genes co-expressed with the factor in samples of this tissue

Co-expressed genes (300):
CHRM4, DEFA9P, PKM, FOXA3, MERTK, DEFA11P, CCL4, TUBB4A, UBB, RP11-208G20.2, FTLP12, IL1A, AP000721.4, GPN1, PDE2A, KIF4B, DEFA8P, CCL8, HCK, CAPSL, GFRA3, HMGN2P41, EIF4A1P10, GABRD, RP11-466G12.3,
MRPL49, GAPDH, NKX2-6, EEF1A1, ANKK1, RP11-736N17.11, OR7E11P, HACL1, CTSLP6, EIF4A1P2, EFNA1, TAF7, NIF3L1, DENND1C, CXCL3, GLOD4, RP11-101P17.15, IL20, USP39, CTC-457E21.5, PSMD13, SIRAL1, RP11-529H20.3, PLS1, TEX10,
TMCC3, RPS17P11, RASGEF1C, ELK2BP, RASSF10, FPR1, GPR15LG, MTND4LP3, GAPDHP57, AC007559.1, AC010655.1, BNIP3P7, CCL15-CCL14, CT476828.11, CT476828.22, ENPP7P7, MEMO1P5, RP11-501H19.2, RP5-996D20.3, MLH1, TIMM8BP2, MTND2P4, SSU72L1, RP11-113D6.3, S100A11P2,
GFM2, FAM163A, IFT46, MICU1, FMNL1, DCTN2, GOT2, RP11-350O14.18, HADHA, CKMT1A, EED, DLST, CSTF1, PEX19, FKBP4, BTD, JUP, HADH, XRCC6, PCNAP3, NELFE, NUP88, C14orf119, RP11-74K11.1, PPY,
SMIM24, AIF1L, AK3P4, FDFT1, RP11-548K23.11, EIF4A1, XRCC6P2, HSD17B8, SDHC, RPS6KA1, CCT4, SNX11, ADSL, VPS33A, CDIP1, MTCH1, CIAPIN1, NOC3L, CWH43, C8orf76, RPA1, F11R, KB-1396H2.2, SUCLG1, OSER1,
PGAM4, EIF4A3, CLCA2, KYAT1, EEF1AKMT1, DRD2, NRROS, ACOD1, LCE1F, TMEM215, RTCB, AC006427.2, INPP5D, NIP7, EIF3D, DDX47, UQCRC2, ANAPC7, UNG, USP44, POLE3, RPL23AP25, MCRS1, RPS3A, GFPT2,
PSMD3, RAB39A, RPLP2P1, UTP4, CDK4, HID1, NPFFR2, EEFSEC, NOD2, PSME1, RAET1G, IRAK2, SNX5P1, CASR, PLEK2, RP11-1252D15.1, NIPSNAP1, RSAD2, IZUMO1R, AHCY, MED27, GATB, PRUNE1P1, EFTUD2, DRG1,
USP18, RP11-350D23.4, COPS6, VPS11, CXCL5, ST8SIA6, ACO1, PPIA, GNPDA1, CPNE1, MRPS27, PEX2, INTS9, CSAG3, SNRNP40, RUVBL2, TMX2, IMMT, ACTR1A, YWHAE, MT2P1, IP6K1, NUP93, ERAL1, STIP1,
KCTD14, UGT3A2, XRCC5, SNX17, USP5, XXBAC-BPG181B23.6, ATP6V0D1, NLRP3, PPIF, NRG2, CCT2, RP11-404K5.1, SLC25A17, ERCC3, ATG7, UQCRC1, ATPAF2, NPRL2, TRIM21, THEM6, DDX56, NUP85, METTL2A, TFIP11, UNC45A,
RP5-961K14.1, ILF2, NSDHL, OSBP2, ARHGAP18, IGKV1OR2-108, RAE1, PRIM2, APEH, ELAC2, EIF3L, SLC38A3, ASB15, POLR2C, CH17-8C20.5, NSFL1C, ATP5F1B, PPP2R5D, TOE1, PADI3, NEK2P2, SCN4B, SINHCAF, ZNF410, SFN,
GCK, PTP4A1P1, ETV4, PNO1, POC1A, GSTO1, HDAC3, DIABLO, UBD, MCM2, SLFN13, UBA2, GTF3C5, MRPL38, SLC25A3, FANCG, YWHAQ, ENO1, PPP1CA, CST4, ILRUN, WDR54, BABAM2, SLC25A5, TMEM183A,
GYG1, FCMR, FASTKD3, DERL3, MICB, PLCXD2, VN1R12P, RANGAP1, ABCA12, RPS3AP26, FIBP, DNM1P28, PIK3R5, MX1, RPA2, RP11-5P18.10, PIANP, LPAR3, CCT7, C1QL4, QARS, ALAS1, THOC3, TMEM35A, AC243790.1
